Proliferative Nephritis Unspecified
Homo sapiens, Harmonizome dataset DisGeNET Gene-Disease Associations

Link: https://www.disgenet.org/browser/0/1/0/C0403367
Set type: disease
Association: gene-disease associations curated from genetic association studies
Measurement: genetic association by data aggregation from genome-wide association and other genetic association studies

Genes (13):
ACAN, ACE, ALB, CR1, F3, FOXP3, GATA3, IL22, LIMA1, NLRP3, PADI4, RPS6, THY1
